NMC-G1
Homo sapiens, Enrichr library DepMap CRISPR GeneDependency CellLines 2023

Set type: genes whose CRISPR knockout reduces the fitness of a cancer cell line
Resource: https://depmap.org/

Genes (290):
GCSH, CUL2, BARD1, CIRSR, GOLGA8R, OR4D1, EPC2, TNS3, H1-2, MED7, ELAVL1, FERMT2, SLC25A51, MPRIP, SUMO2, GOLGA6D, WDR36, ZZZ3, C3orf38, PUM3, AKR1B15, KRTAP10-9, EAF1, CDK6, POT1,
CIMIP2A, SYNCRIP, SPIC, LENG8, ANKRA2, TPRKB, LMNA, CACNB3, CSH2, CCDC43, HNRNPA1L2, PARN, ADH5, H4C7, TAF1D, H3C7, VTI1B, SVBP, WWTR1, YWHAZ, LYRM2, HESX1, LST1, SLC25A5, LLPH,
ZBED11, KRT8, RPL21, TIPARP, RPP25L, HIKESHI, ENTR1, CNOT2, NSMCE4A, ITGB5, RPS27L, MDM2, FBLIM1, TAX1BP3, WASF2, MIX23, METTL15, GJA1, ICE2, HSBP1, COG6, COG2, MSI2, MZT2A, XAGE3,
KIF2C, TADA2A, DNAJA1, RRN3, OR5B3, TGFBRAP1, C1D, AKTIP, PRADC1, H2AC7, PPCS, H3-3B, RPL35A, ARHGAP27, ERCC6L2, WDR73, SOCS5, KRTAP9-6, SETD5, ELMO2, SGCE, EPC1, UCHL5, VCL, NCKAP1,
ARHGAP11A, CDH2, ABHD11, TGFBR1, NDUFB1, RPL13A, H2AC8, ANKRD65, JUN, RTRAF, YEATS2, VEZF1, SEPSECS, RPL36A, BTAF1, GNG5, LRRC37A2, APEX2, SEC62, HNRNPR, MOK, TWF1, RPL41, ADAT3, CTBP2,
CRYGD, UBE2V1, GNL1, PTGES3, TUBD1, KMT5B, OR51I2, ATP5MC1, PTK2, NACA2, NDUFAF4, GLRX5, OR4N2, CRX, TTC19, UBE2H, ZNFX1, ZNF593, CALN1, NSMCE2, MDM4, HNRNPUL2, APH1A, SMS, LCE1F,
COIL, CPAMD8, TMEM50B, PDCD5, DAZL, ABHD17A, UNC50, WHAMM, VCF2, RABGEF1, PSME3, PPM1D, RPSA, HEATR5B, ATP5MG, EEF1A1, LCE2C, SERINC4, CNOT9, RHOA, MRPL3, ADRM1, TUBE1, HCFC1R1, CEND1,
ATP1B4, FCGR1A, RABL2A, CAND1, RPS2, SPCS1, ARTN, MT1G, KAT7, OR4K1, RPL7L1, TOX4, TSEN34, PTMS, C2orf76, KLF16, FAIM, NISCH, ZMYND8, LIN9, PRKAR1A, MCMBP, ZNF428, PTBP1, LPA,
NDUFA13, TM9SF2, SNRPD3, SREK1, FANCI, TLN1, KRTAP21-1, IGF2BP2, DAXX, COA5, MAP2K1, GUCA2A, BRAF, ARID1A, NUDT16L1, CLK2, NFRKB, ACD, EIF5B, ESCO2, UQCR11, MKRN1, EPOP, HSPA14, NPM1,
CRIPT, SMG1, THOC6, PCNP, HAPSTR1, BTBD7, SPINK14, ZNF486, PRKRIP1, CACYBP, AQP7, GOLGA8M, TMEM178A, RPL15, TAS2R10, MAPK1, IL18, PKN2, SPTSSA, ABRAXAS1, OTUB1, CTDNEP1, INTS4, OR4C46, HJV,
LACTB, MT2A, ELOF1, ZFP36L1, PPP2R5C, ITGAV, USE1, REV3L, E2F3, TEAD1, TOR2A, DDA1, RPL23A, ZRANB2, WASHC3, SCG5, POLR3G, LSM12, PIAS1, RPS10, UBA5, TRIP13, RAB7A, UBE2D2, ARHGEF5,
KIF18B, SPRR1B, XRCC2, NASP, POLQ, RGS13, CMIP, RPL6, SSX5, BRCA1, WDR70, RBIS, OR2L5, SINHCAF, RBM12
